brain stem glioma
Mus musculus, Alliance of Genome Resources disease annotations

A brain stem cancer that is characterized by mass lesion of the brainstem, associated cranial nerve nuclei and long tracts, has material basis in abnormally proliferating cells, derives from glial cells.

Identifier: DOID:4202
Synonyms: brainstem neuroglial tumor
Parent terms: is a brain glioma; is a high grade glioma; is a brain stem cancer
Evidence codes: IEA electronic annotation

Associated genes (1):
- Pdgfra (platelet derived growth factor receptor, alpha polypeptide): marker via orthology, IEA based on PDGFRA (Hsa)
